Organism: Homo sapiens
Source: DisGeNET, all sources
Class: Mental or Behavioral Dysfunction

Score 0.3 or more (2):
- GABRB1 (gamma-aminobutyric acid type A receptor subunit beta1)
- GABRA4 (gamma-aminobutyric acid type A receptor subunit alpha4)

Score 0.1 to 0.3 (7):
- MYT1 (myelin transcription factor 1)
- RAD21 (RAD21 cohesin complex component)
- NRXN3 (neurexin 3)
- PCLO (piccolo presynaptic cytomatrix protein)
- STAB2 (stabilin 2)
- SCN3B (sodium voltage-gated channel beta subunit 3)
- UTP23 (UTP23 small subunit processome component)

Score below 0.1, mostly text-mined (8):
- CD40 (CD40 molecule)
- CHRNA7 (cholinergic receptor nicotinic alpha 7 subunit)
- HTR2A (5-hydroxytryptamine receptor 2A)
- NFKB1 (nuclear factor kappa B subunit 1)
- ARHGEF7 (Rho guanine nucleotide exchange factor 7)
- DISC1 (DISC1 scaffold protein)
- ASCC1 (activating signal cointegrator 1 complex subunit 1)
- H3P40 (H3 histone pseudogene 40)

Disease: Schizoaffective disorder, bipolar type
UMLS: C0270496
